# adult pineal parenchymal tumor

Organism: Rattus norvegicus
Source: Alliance of Genome Resources disease annotations
Evidence codes: IEA electronic annotation

Associated genes (1):
- Mki67 (marker of proliferation Ki-67): marker via orthology, IEA based on MKI67 (Hsa)

Identifier: DOID:5031
Synonyms: adult pineal parenchymal neoplasm
Parent terms: is a pineal gland cancer
